Disease: Bartter disease
Species: Rattus norvegicus
Database: Alliance of Genome Resources disease annotations
Description: A group of disorders caused by defective salt reabsorption in the ascending LOOP OF HENLE. It is characterized by severe salt-wasting, HYPOKALEMIA; HYPERCALCIURIA; metabolic ALKALOSIS, and hyper-reninemic HYPERALDOSTERONISM without HYPERTENSION. There are several subtypes including ones due to mutations in the renal specific SODIUM-POTASSIUM-CHLORIDE SYMPORTERS.
Identifier: DOID:445
Synonyms: aldosteronism with hyperplasia of the adrenal cortex; Bartter's Disease; Bartter's syndrome; Bartters Disease; Bartters syndrome; Bartter syndrome
Parent terms: is a monogenic disease; is a syndrome; is a primary hyperaldosteronism; is a renal tubular transport disease
Child terms with annotated genes: Bartter disease type 1 (1); Bartter disease type 2 (1); Bartter disease type 3 (1); Bartter disease type 4A (1); Bartter disease type 4b (2); Bartter disease type 5 (1)
Evidence codes: IEA electronic annotation

Associated genes (3):
- Clcnkb (chloride voltage-gated channel Kb): implicated via orthology, IEA based on Clcnkb (Mmu)
- Bsnd (barttin CLCNK type accessory subunit beta): implicated via orthology, IEA based on BSND (Hsa)
- Slc12a1 (solute carrier family 12 member 1): implicated via orthology, IEA based on SLC12A1 (Hsa)

Further genes annotated to more specific terms (3):
Clcnka Kcnj1 Maged2
